Organism: Rattus norvegicus
Source: miEAA, miRWalk GO mature

microRNAs (1):
- rno-miR-290

microRNA set: GO0000123 histone acetyltransferase complex
